# pituitary gonadotropin complex

Organism: Canis lupus familiaris
Source: Gene Ontology annotations
Aspect: cellular component
Evidence codes: IEA electronic annotation

A protein complex that is a protein hormone secreted by gonadotrope cells of the anterior pituitary of vertebrates. capable of regulating normal growth, sexual development, and reproductive function.

Genes annotated directly (1):
- CGA (glycoprotein hormones, alpha polypeptide): part of, IEA

Identifier: GO:0061696
Parent terms: is a extracellular protein-containing complex
Child terms with annotated genes: follicle-stimulating hormone complex (1)
